Organism: Homo sapiens
Source: Harmonizome dataset InterPro Predicted Protein Domain Annotations
Set type: protein domain
Association: protein-protein domain associations by sequence similarity to domain signatures
Measurement: association by computational motif search

Genes (14):
- HLA-DRB1 (major histocompatibility complex, class II, DR beta 1)
- HLA-DQA2 (major histocompatibility complex, class II, DQ alpha 2)
- HLA-DRB5 (major histocompatibility complex, class II, DR beta 5)
- HLA-DMB (major histocompatibility complex, class II, DM beta)
- HLA-DRB3 (major histocompatibility complex, class II, DR beta 3)
- HLA-DRA (major histocompatibility complex, class II, DR alpha)
- HLA-DOB (major histocompatibility complex, class II, DO beta)
- LOC100509457
- HLA-DOA (major histocompatibility complex, class II, DO alpha)
- HLA-DPB1 (major histocompatibility complex, class II, DP beta 1)
- HLA-DPA1 (major histocompatibility complex, class II, DP alpha 1)
- HLA-DRB4 (major histocompatibility complex, class II, DR beta 4)
- HLA-DQB2 (major histocompatibility complex, class II, DQ beta 2)
- HLA-DQB1 (major histocompatibility complex, class II, DQ beta 1)

Set: MHC class II, alpha/beta chain, N-terminal
Link: https://www.ebi.ac.uk/interpro/entry/IPR014745
